oxidative phosphorylation
Bos taurus, Gene Ontology annotations

The phosphorylation of ADP to ATP that accompanies the oxidation of a metabolite through the operation of the respiratory chain. Oxidation of compounds establishes a proton gradient across the membrane, providing the energy for ATP synthesis.

Identifier: GO:0006119
Synonyms: respiratory-chain phosphorylation
Parent terms: is a aerobic respiration
Child terms with annotated genes: aerobic electron transport chain (73); ATP synthesis coupled electron transport (76); proton motive force-driven mitochondrial ATP synthesis (16)
Aspect: biological process
Evidence codes: IBA biological aspect of ancestor; IEA electronic annotation

Genes annotated directly (5):
- LOC132343906 (cytochrome c oxidase subunit 7A2, mitochondrial-like): involved in, IBA
- LOC132346172 (cytochrome c oxidase subunit 7A2, mitochondrial-like): involved in, IBA
- COX7A2 (cytochrome c oxidase subunit 7A2): involved in, IBA; IEA
- COX7A1 (cytochrome c oxidase subunit 7A1): involved in, IBA; IEA
- A0A3Q1LGX7: involved in, IBA

Genes annotated directly: involved in, IEA (24):
A0A3Q1LKB8, A0A3Q1M132, A0A3Q1M1C3, A0A3Q1MZQ1, C2H2orf69, COX1, COX4I1, COX4I2, COX5A, COX5B, COX6A1, COX6A2, COX6B1, COX6B2, COX6C, COX7B, COX7B2, COX7C, COX8A, COX8B, LOC101906743, LOC132344161, LOC783202, MT-CO1

Further genes annotated to more specific terms (69):
CYC1, SDHAF2, ATP6, NDUFAB1, ATP5F1E, ATP5F1A, NDUFA8, CYTB, ATP8, ND3, LOC132345191, UQCRQ, ND6, UQCRFS1, NDUFA10, ND4L, NDUFB8, ATP5PO, NDUFB2, CYCS, ND5, NDUFC2, NDUFV2, NDUFV1, SDHC,
NDUFV3, NDUFS6, ND2, COX3, A0ABI0NMX6, ATP5PD, ND4, COX2, NDUFS1, LOC101903567, A0A3Q1M728, LOC132343201, A0A3Q1MQG7, COX7A2L, ATP5F1C, NDUFB6, ATP5F1B, ATP5F1D, UQCR11, MT-CO3, NDUFS8, MT-ND5, ATP5ME, ATP5MG, UQCRB,
NDUFS3, UQCR10, NDUFB9, NDUFS2, CYCT, A0A3Q1M7G3, NDUFS7, NDUFA7, NDUFA11, NDUFB3, UQCC3, A0ABI0NMN6, LOC132345003, ATP5MF, SDHD, UQCRH, LOC132343845, A0AAA9SEY3, SDHA
